# neurotransmitter transport (GO:0006836)

Organism: Mus musculus
Source: miEAA, GO Annotations indirect mature

microRNAs (50):
mmu-let-7b-5p mmu-miR-105 mmu-miR-129-1-3p mmu-miR-129-2-3p mmu-miR-129-5p mmu-miR-149-5p mmu-miR-150-5p mmu-miR-15a-5p mmu-miR-16-5p mmu-miR-1896 mmu-miR-1983 mmu-miR-1b-3p mmu-miR-1b-5p mmu-miR-24-3p mmu-miR-26a-5p mmu-miR-291a-3p mmu-miR-294-3p mmu-miR-295-3p mmu-miR-297a-5p mmu-miR-297b-3p mmu-miR-302a-3p mmu-miR-302b-3p mmu-miR-302d-3p mmu-miR-3064-5p mmu-miR-3085-3p
mmu-miR-3087-3p mmu-miR-3097-5p mmu-miR-3110-5p mmu-miR-340-5p mmu-miR-3470b mmu-miR-362-5p mmu-miR-376c-3p mmu-miR-412-3p mmu-miR-466a-3p mmu-miR-466b-3p mmu-miR-466c-3p mmu-miR-466d-3p mmu-miR-466e-3p mmu-miR-466m-3p mmu-miR-466n-3p mmu-miR-466o-3p mmu-miR-466p-3p mmu-miR-467g mmu-miR-471-3p mmu-miR-5101 mmu-miR-5125 mmu-miR-5127 mmu-miR-669f-3p mmu-miR-669m-3p mmu-miR-694
